nuclear chromosome
Schizosaccharomyces pombe, Gene Ontology annotations

A chromosome that encodes the nuclear genome and is found in the nucleus of a eukaryotic cell during the cell cycle phases when the nucleus is intact.

Identifier: GO:0000228
Parent terms: is a chromosome; part of nuclear lumen
Child terms with annotated genes: condensed nuclear chromosome (17); GINS complex (4); Swr1 complex (16); nuclear origin of replication recognition complex (6); epsilon DNA polymerase complex (4); nucleolar chromatin (12); RITS complex (3); Ino80 complex (17); Swi5-Sfr1 complex (2); Slx1-Slx4 complex (2); Set3 complex (5); Swi5-Swi2 complex (2); nuclear replication fork (58); Rpd3L-Expanded complex (16); Sin3-type complex (16); CMG complex (1)
Aspect: cellular component
Evidence codes: IBA biological aspect of ancestor; IC inferred by curator; IDA direct assay; IEA electronic annotation; ISO sequence orthology; NAS non-traceable author statement

Genes annotated directly (18):
- snf5 (SWI/SNF complex subunit Snf5): located in, IEA
- SPOM_SPBC1773.12 (transcription factor): is active in, IC
- sfh1 (RSC complex subunit Sfh1): located in, IEA
- pds5 (sister chromatid cohesion factor Pds5): is active in, IDA (existence overlaps mitotic prometaphase) PMID:11598020; IDA (existence overlaps mitotic interphase) PMID:11598020
- mis4 (adherin Mis4): is active in, IDA PMID:9808627
- rad3 (ATR checkpoint kinase Rad3): is active in, IDA PMID:8843195
- hhp2 (serine/threonine protein kinase (CK1 family) Hhp2): is active in, IDA (existence overlaps meiosis I cell cycle phase) PMID:20383139
- rqh1 (RecQ type DNA helicase Rqh1): is active in, IDA PMID:12724426
- wpl1 (WAPL family protein): is active in, IC PMID:26687354
- rec12 (DNA topoisomerase type II (DSB-forming) Rec12/Spo11): is active in, IBA
- top2 (DNA topoisomerase II): is active in, NAS
- hhp1 (serine/threonine protein kinase (CK1 family) Hhp1): is active in, IDA (existence overlaps meiosis I cell cycle phase) PMID:20383139
- sfr1 (DNA recombination mediator Sfr1): located in, IDA PMID:32204793
- slx1 (structure-specific endonuclease catalytic subunit Slx1): located in, NAS PMID:14528010
- slx4 (structure-specific endonuclease subunit Slx4): located in, NAS PMID:14528010
- mei2 (RNA-binding protein Mei2): is active in, IDA (existence overlaps meiosis I) PMID:12808043
- swi5 (protein Swi5): located in, IDA PMID:32204793
- SPOM_SPBC1773.16C (transcription factor): is active in, IC

Genes annotated directly: is active in, ISO (4):
- msh3 (DNA mismatch repair protein)
- rti1 (DNA repair and recombination protein)
- msh2 (DNA mismatch repair protein)
- pms1 (MutL family mismatch-repair protein Pms1)

Complexes and other annotated entities (2):
- slx1-slx4 structure-specific endonuclease complex: located in, NAS PMID:14528010
- SWI5-SFR1 recombination accessory factor complex: located in, IDA PMID:32204793

Further genes annotated to more specific terms (138):
- pst2 (Clr6 histone deacetylase complex subunit Pst2)
- ies4 (Ino80 complex subunit Ies4)
- mek1 (meiosis-specific serine/threonine protein kinase)
- clr6 (class 1 histone deacetylase Clr6)
- dep1 (Rpd3L histone deacetylase complex subunit, Sds3-like family protein Dep1)
- mcl1 (DNA polymerase alpha accessory factor Mcl1)
- prw1 (histone chaperone, Clr6 and Rpd3L complex subunit Prw1)
- pst3 (SIN3 family co-repressor, Clr6 and Rpd3L histone deacetylase complex subunit Pst3)
- arp42 (SWI/SNF and RSC complex subunit Arp42)
- ssb3 (DNA replication factor A subunit Ssb3)
- swc3 (Swr1 complex histone chaperone module subunit Swc3)
- bdf1 (Swr1 complex bromodomain subunit Bdf1)
- hus1 (checkpoint clamp complex protein Hus1)
- psc3 (mitotic cohesin complex non-SMC subunit Psc3)
- swc5 (Swr1 complex subunit Swc5)
- ies2 (Ino80 complex subunit Ies2)
- swc4 (Swr1 complex/NuA4 histone acetyltransferase complex subunit Swc4)
- hop1 (synaptonemal complex-associated protein hop1)
- rec24 (meiotic recombination protein Rec24)
- swi3 (replication fork protection complex subunit Swi3)
- cdc24 (DNA replication protein Cdc24)
- rxt2 (Clr6 and Rpd3L histone deacetylase complex subunit Rxt2)
- mcm4 (MCM DNA helicase complex subunit Mcm4)
- rfc1 (DNA replication factor C complex subunit Rfc1)
- orc5 (origin recognition complex subunit Orc5)
- arp6 (Swr1 actin-like protein Arp6)
- orc6 (origin recognition complex subunit Orc6)
- set3 (putative histone H3 lysine methyltransferase Set3)
- rec25 (meiotic recombination protein Rec25)
- drc1 (DNA replication preinitiation complex assembly protein)
- spb70 (DNA-directed DNA polymerase alpha subunit Spb70)
- cdc1 (DNA-directed DNA polymerase delta subunit Cdc1)
- rev3 (DNA polymerase zeta catalytic subunit Rev3)
- swr1 (Swr1 complex histone chaperone module subunit, SNF2 family ATP-dependent chromatin remodeller Swr1)
- cdm1 (DNA polymerase delta subunit Cdm1)
- cdc23 (MCM-associated protein Mcm10)
- act1 (actin)
- tor1 (TORC2 serine/threonine protein kinase Tor1)
- orc1 (origin recognition complex subunit Orc1)
- hap2 (Ino80 complex subunit)
- alp13 (Clr6 histone deacetylase complex, chromodomain subunit Alp13/Eaf3)
- rxt3 (Clr6 and Rpd3L histone deacetylase complex LCCL domain subunit Rxt3)
- orc2 (origin recognition complex subunit Orc2)
- tor2 (TORC1 serine/threonine protein kinase Tor2)
- sds3 (Clr6 and Rpd3L histone deacetylase complex subunit Sds3)
- rec7 (meiotic recombination protein Rec7)
- chp1 (heterochromatin (HP1) family chromodomain protein Chp1)
- hos2 (class 1 histone deacetylase Hos2)
- dpb2 (DNA polymerase epsilon catalytic subunit B Dpb2)
- ssb2 (single-stranded DNA-binding protein Ssb2)
- iec5 (Ino80 complex subunit Iec5)
- dpb3 (DNA polymerase epsilon Dpb3)
- alp5 (chromatin-remodeling complex subunit Arp4)
- dna2 (DNA replication endonuclease-helicase Dna2)
- ani1 (FKBP-type peptidyl-prolyl cis-trans isomerase)
- eme1 (Holliday junction resolvase subunit Eme1)
- cph2 (Clr6 histone deacetylase-associated PHD protein-2 Cph2)
- mcm7 (DNA replication licensing factor Mcm7)
- nht1 (Ino80 complex HMG box subunit Nht1)
- arp8 (Ino80 complex subunit Arp8)
- orc3 (origin recognition complex subunit Orp3)
- mip1 (WD repeat-containing protein)
- dpb4 (DNA polymerase epsilon subunit Dpb4)
- rad51 (RecA family recombinase RAD51)
- mug20 (protein mug20)
- rvb2 (chaperone, AAA family ATPase Rvb2)
- spp2 (DNA primase large subunit Spp2)
- dmc1 (RecA family recombinase DMC1)
- mcm3 (MCM DNA helicase complex subunit Mcm3)
- iec3 (Ino80 complex subunit Iec3)
- ino80 (chromatin-remodeling ATPase Ino80)
- mst1 (histone acetyltransferase, KAT5 family Mst1)
- mcm2 (MCM DNA helicase complex subunit Mcm2)
- pcf3 (CAF assembly factor complex subunit B Pcf3)
- png2 (chromatin modification family protein Png2)
- rec10 (meiotic recombination protein Rec10)
- spp1 (DNA primase catalytic subunit Spp1)
- eso1 (mitotic cohesin N-acetyltransferase/DNA polymerase eta Eso1 fusion protein)
- pcf1 (histone H3-H4 chaperone, CAF assembly factor (CAF-1) complex subunit A Pcf1)
- arp5 (Ino80 complex actin-like protein Arp5)
- rad50 (DNA repair protein Rad50)
- cti6 (Rpd3L histone deacetylase complex PHD finger subunit Cti6)
- sir2 (histone deacetylase, Sirtuin family, NAD-dependent Sir2)
- pob3 (histone H2A-H2B chaperone, FACT complex subunit Pob3)
- rvb1 (chaperone, AAA family ATPase Rvb1)
- rad9 (checkpoint clamp complex protein Rad9)
- ssb1 (DNA replication factor A subunit Ssb1)
- mcm5 (MCM DNA helicase complex subunit Mcm5)
- laf2 (Clr6-associated factor 2 Laf2)
- fal1 (ATP-dependent RNA helicase)
- ies6 (Ino80 complex subunit Les6)
- mus81 (Holliday junction resolvase subunit Mus81)
- cdc27 (DNA polymerase delta subunit Cdc27)
- sld5 (GINS complex subunit Sld5)
- cdc6 (DNA-directed DNA polymerase delta Cdc6)
- tra2 (phosphatidylinositol kinase-like protein Tra2)
- mrc1 (claspin)
- SPOM_SPCC737.07C (DNA polymerase alpha-associated DNA helicase A)
- tfg3 (TFIID, TFIIF, Ino80, SWI/SNF, and NuA4 complex YEATS family subunit Tfg3)
- swi2 (DNA recombination mediator Swi2)
- iec1 (Ino80 complex subunit Iec1)
- psf3 (GINS complex subunit Psf3)
- vps71 (Swr1 complex histone chaperone module subunit Vps71)
- ani2 (FKBP-type peptidyl-prolyl cis-trans isomerase)
- pcf2 (CAF assembly factor complex subunit B Pcf2)
- msc1 (Swr1 complex histone demethylase subunit Msc1)
- elg1 (DNA replication factor C complex subunit Elg1)
- dbl8 (ATP-dependent RNA helicase Dbl8)
- snt1 (Set3 complex SANT/Myb domain subunit Snt1)
- pst1 (Clr6 I prime and Rpd3L histone deacetylase complex subunit Pst1)
- cph1 (Clr6 histone deacetylase-associated PHD protein-1 Cph1)
- rec27 (meiotic recombination protein Rec27)
- swc2 (Swr1 complex histone chaperone module subunit Swc2)
- meu13 (TBPIP family protein)
- ago1 (argonaute)
- ctf18 (Ctf18 RFC-like complex subunit Ctf18)
- pcn1 (DNA polymerase delta processivity factor)
- cdc17 (ATP-dependent DNA replication ligase Cdc17)
- psf2 (GINS complex subunit Psf2)
- cdc20 (DNA polymerase epsilon catalytic subunit Cdc20)
- laf1 (clr6 L-associated factor 1 Laf1)
- mcm6 (MCM DNA helicase complex subunit Mcm6)
- yaf9 (NuA4 and Swr1 complex YEATS family subunit Yaf9)
- rev7 (DNA polymerase zeta Rev7)
- gad8 (serine/threonine protein kinase (AGC family) Gad8)
- swi1 (replication fork protection complex subunit Swi1)
- tas3 (RITS complex subunit 3)
- pol1 (DNA-directed DNA polymerase alpha catalytic subunit POL1)
- leo1 (RNA polymerase II-associated Paf1 complex protein Leo1)
- orc4 (origin recognition complex subunit Orc4)
- pfh1 (DNA repair and recombination protein)
- cdc18 (MCM loader)
- psf1 (GINS complex subunit Psf1)
- hif2 (Set3 complex subunit Hif2)
- bur6 (negative cofactor 2 complex subunit Bur6)
- pmt3 (small ubiquitin-like modifier pmt3)
- cdc45 (DNA replication pre-initiation complex subunit Cdc45)
- rad1 (checkpoint clamp complex protein Rad1)
